Testicular Gonadoblastoma
Homo sapiens, Harmonizome dataset DisGeNET Gene-Disease Associations

Link: https://www.disgenet.org/browser/0/1/0/C1515283
Set type: disease
Association: gene-disease associations curated from genetic association studies
Measurement: genetic association by data aggregation from genome-wide association and other genetic association studies

Genes (12):
- WT1 (WT1 transcription factor)
- DMRT3 (doublesex and mab-3 related transcription factor 3)
- MAP3K1 (mitogen-activated protein kinase kinase kinase 1)
- SRY (sex determining region Y)
- SOX9 (SRY-box transcription factor 9)
- NR0B1 (nuclear receptor subfamily 0 group B member 1)
- NR5A1 (nuclear receptor subfamily 5 group A member 1)
- AR (androgen receptor)
- GATA4 (GATA binding protein 4)
- ZFPM2 (zinc finger protein, FOG family member 2)
- WWOX (WW domain containing oxidoreductase)
- VAMP7 (vesicle associated membrane protein 7)
